GO term: proline:proton symporter activity
Species: Macaca mulatta
Database: Gene Ontology annotations
Description: Enables the transfer of a solute or solutes from one side of a membrane to the other according to the reaction: proline(out) + H+(out) = proline(in) + H+(in).
Identifier: GO:0005297
Parent terms: is a amino acid:proton symporter activity; is a carboxylic acid transmembrane transporter activity
Aspect: molecular function
Evidence codes: IEA electronic annotation

Genes annotated directly (2):
- SLC36A1 (solute carrier family 36 member 1): enables, IEA
- SLC36A2 (solute carrier family 36 member 2): enables, IEA
